Organism: Schizosaccharomyces pombe
Source: PomBase single-locus phenotype annotations

Genes whose perturbation gives this phenotype (1):
- cut14 (condensin complex SMC subunit Smc2): cut14+ (wild_type, Knockdown, microscopy) PMID:33153481

Phenotype: normal DNA volume
A cell phenotype observed in the vegetative growth phase of the life cycle in which DNA occupies a normal (i.e. indistinguishable from wild type) portion of the total nuclear volume. The nuclear volume itself is also normal.
Identifier: FYPO:0007519
Synonyms: normal DNA volume during vegetative growth
Parent terms: is a normal subcellular component during vegetative growth
